microRNA set: GO0001191 rna polymerase ii transcription factor binding transcription factor activity involved in negative regulation of transcription
Species: Mus musculus
Database: miEAA, miRWalk GO mature

microRNAs (2):
- mmu-miR-362-5p
- mmu-miR-181a-5p
